Organism: Danio rerio
Source: Gene Ontology annotations
Aspect: biological process
Evidence codes: IBA biological aspect of ancestor; IEA electronic annotation

Genes annotated directly (2):
- sirt2 (sirtuin 2 (silent mating type information regulation 2, homolog) 2 (S. cerevisiae)): involved in, IBA
- bend3 (BEN domain containing 3): involved in, IEA; IBA

GO term: rDNA heterochromatin formation
The formation of heterochromatin at ribosomal DNA, characterized by the modified histone H3K9me3.
Identifier: GO:0000183
Synonyms: rDNA heterochromatin assembly
Parent terms: is a facultative heterochromatin formation; part of nucleolar chromatin organization
